# pancreas body parenchyma

Organism: Mus musculus
Source: Alliance of Genome Resources curated wild-type expression
Aspect: anatomical structure

Genes expressed here (3):
- Appl2 (adaptor protein, phosphotyrosine interaction, PH domain and leucine zipper containing 2): (TS23, RNA in situ) PMID:21267068
- Klb (klotho beta): (TS23, RNA in situ) PMID:11044614
- Sel1l (sel-1 suppressor of lin-12-like (C. elegans)): (TS25, RNA in situ) PMID:9858735; (TS22, RNA in situ) PMID:9858735

Identifier: EMAPA:17506
Parent terms: part of body of pancreas; part of pancreas parenchyma
